Gene set: XERODERMA PIGMENTOSUM, COMPLEMENTATION GROUP E
Species: Homo sapiens
Database: Enrichr library DisGeNET
Set type: genes associated with a disease
Resource: https://www.disgenet.org

Genes (15):
- CRLF3 (cytokine receptor like factor 3)
- DDB1 (damage specific DNA binding protein 1)
- DDB2 (damage specific DNA binding protein 2)
- IRF9 (interferon regulatory factor 9)
- PEDS1 (plasmanylethanolamine desaturase 1)
- PEDS1-UBE2V1 (PEDS1-UBE2V1 readthrough)
- RREB1 (ras responsive element binding protein 1)
- ST13 (ST13 Hsp70 interacting protein)
- TP53 (tumor protein p53)
- UBE2V1 (ubiquitin conjugating enzyme E2 V1)
- ZNF253 (zinc finger protein 253)
- ZNF436 (zinc finger protein 436)
- ZNF569 (zinc finger protein 569)
- ZNF629 (zinc finger protein 629)
- ZNF763 (zinc finger protein 763)
